organelle disassembly
Rattus norvegicus, Gene Ontology annotations

The disaggregation of an organelle into its constituent components.

Identifier: GO:1903008
Synonyms: organelle degradation
Parent terms: is a organelle organization; is a cellular component disassembly
Child terms with annotated genes: ribosome disassembly (44); cytoplasmic stress granule disassembly (7); spindle disassembly (3); cilium disassembly (6); Golgi disassembly (5); lipid droplet disassembly (7)
Aspect: biological process
Evidence codes: IEA electronic annotation; ISO sequence orthology; ISS sequence or structural similarity

Genes annotated directly (4):
- Dyrk3 (dual specificity tyrosine phosphorylation regulated kinase 3): involved in, ISS; ISO
- Kif9 (kinesin family member 9): involved in, IEA; ISO
- Plaat1 (phospholipase A and acyltransferase 1): involved in, ISS
- Plaat3 (phospholipase A and acyltransferase 3): involved in, ISS; ISO

Further genes annotated to more specific terms (70):
- AABR07064719.2
- Abce1 (ATP binding cassette subfamily E member 1)
- Afg2b (AAA ATPase AFG2B)
- Ankzf1 (ankyrin repeat and zinc finger peptidyl tRNA hydrolase 1)
- Ascc2 (activating signal cointegrator 1 complex subunit 2)
- Ascc3 (activating signal cointegrator 1 complex subunit 3)
- Aurka (aurora kinase A)
- Ccdc66 (coiled-coil domain containing 66)
- Cdk1 (cyclin-dependent kinase 1)
- Cdk5rap3 (CDK5 regulatory subunit associated protein 3)
- Chka (choline kinase alpha)
- Ddrgk1 (DDRGK domain containing 1)
- Denr (density regulated reinitiation and release factor)
- Eif2d (eukaryotic translation initiation factor 2D)
- Eif4e2 (eukaryotic translation initiation factor 4E family member 2)
- Elac1 (elaC ribonuclease Z 1)
- Faf2 (Fas associated factor family member 2)
- Gcn1 (GCN1 activator of EIF2AK4)
- Gfm2 (GTP dependent ribosome recycling factor mitochondrial 2)
- Gigyf2 (GRB10 interacting GYF protein 2)
- Golga2 (golgin A2)
- Gtpbp2 (GTP binding protein 2)
- Gtpbp6 (GTP binding protein 6)
- Hbs1l (HBS1-like translational GTPase)
- Hdac6 (histone deacetylase 6)
- Kat5 (lysine acetyltransferase 5)
- Kif19 (kinesin family member 19)
- Kif5b (kinesin family member 5B)
- Klc1 (kinesin light chain 1)
- Klhdc10 (kelch domain containing 10)
- Ltn1 (listerin E3 ubiquitin protein ligase 1)
- Mcts1 (MCTS1, re-initiation and release factor)
- Mrpl58 (mitochondrial ribosomal protein L58)
- Mrrf (mitochondrial ribosome recycling factor)
- Mtif3 (mitochondrial translational initiation factor 3)
- Mtres1 (mitochondrial transcription rescue factor 1)
- Mtrfr (mitochondrial translation release factor in rescue)
- Nedd9 (neural precursor cell expressed, developmentally down-regulated 9)
- Nemf (nuclear export mediator factor)
- Pelo (pelota mRNA surveillance and ribosome rescue factor)
- Plin2 (perilipin 2)
- Plin3 (perilipin 3)
- Plk3 (polo-like kinase 3)
- Pnpla2 (patatin like domain 2, triacylglycerol lipase)
- Prkaa1 (protein kinase AMP-activated catalytic subunit alpha 1)
- Prkaa2 (protein kinase AMP-activated catalytic subunit alpha 2)
- Ptrh1 (peptidyl-tRNA hydrolase 1 homolog)
- Rack1 (receptor for activated C kinase 1)
- Rchy1 (ring finger and CHY zinc finger domain containing 1)
- Rnf10 (ring finger protein 10)
- Rnf14 (ring finger protein 14)
- Rnf25 (ring finger protein 25)
- Rrp7a (ribosomal RNA processing 7 homolog A)
- Saysd1 (SAYSVFN motif domain containing 1)
- Skic2 (SKI2 subunit of superkiller complex)
- Skic3 (SKI3 subunit of superkiller complex)
- Skic8 (SKI8 subunit of superkiller complex)
- Spast (spastin)
- Stx5 (syntaxin 5)
- Tcf25 (TCF25 ribosome quality control complex subunit)
- Trim21 (tripartite motif-containing 21)
- Trip4 (thyroid hormone receptor interactor 4)
- Trnt1 (tRNA nucleotidyl transferase 1)
- Ufl1 (Ufm1-specific ligase 1)
- Ufsp2 (UFM1-specific peptidase 2)
- Usp10 (ubiquitin specific peptidase 10)
- Vcp (valosin-containing protein)
- Vrk1 (VRK serine/threonine kinase 1)
- Zfand1 (zinc finger AN1-type containing 1)
- Zfp598 (zinc finger protein 598)
